Gene list: nlr
Organism: Homo sapiens
Source: Harmonizome dataset GeneRIF Biological Term Annotations
Set type: biological term
Association: gene-biological term associations from literature-supported statements describing functions of genes
Measurement: association by literature curation

Genes (15):
- C2 (complement C2)
- AAMP (angio associated migratory cell protein)
- NLRX1 (NLR family member X1)
- NOD1 (nucleotide binding oligomerization domain containing 1)
- NLRC4 (NLR family CARD domain containing 4)
- FASLG (Fas ligand)
- CEMIP2 (cell migration inducing hyaluronidase 2)
- IFNA2 (interferon alpha 2)
- MAPK8 (mitogen-activated protein kinase 8)
- TLR1 (toll like receptor 1)
- PYDC2 (pyrin domain containing 2)
- NFKB1 (nuclear factor kappa B subunit 1)
- PYCARD (PYD and CARD domain containing)
- NOD2 (nucleotide binding oligomerization domain containing 2)
- NLRP1 (NLR family pyrin domain containing 1)
